Organism: Pseudomonas aeruginosa PAO1
Source: Gene Ontology annotations
Aspect: molecular function
Evidence codes: EXP inferred from experiment; IEA electronic annotation

Genes annotated directly (1):
- phzS (hypothetical protein): enables, EXP PMID:17253782; IEA

GO term: 5-methylphenazine-1-carboxylate 1-monooxygenase (NADH) activity
Catalysis of the reaction: 5-methyl-phenazine-1-carboxylate + 2 H+ + NADH + O2 = CO2 + H2O + NAD+ + pyocyanin. Also converts phenazine-1-carboxylate into 1-hydroxyphenazine.
Identifier: GO:0102169
Parent terms: is a oxidoreductase activity, acting on paired donors, with incorporation or reduction of molecular oxygen, NAD(P)H as one donor, and incorporation of one atom of oxygen
